Guide to Pharmacology Chemical Ligands of Receptors
Organism: Homo sapiens
Source: Harmonizome
Chemical ligand-receptor interactions curated by experts

motilin-(1-11) (human): MLNR
thio-BCTC: TRPM8
goserelin: GNRHR
heparin: ITPR1, ITPR2, ITPR3
  A highly sulfated linear glycosaminoglycan comprising complex patterns of uronic acid-(1->4)-D-glucosamine repeating subunits. Used as an injectable anticoagulant, it has the highest negative charge density of any known biological molecule. (Chemical Entities of Biological Interest Ontology, CHEBI_28304)
BIM 23197: SSTR2, SSTR3, SSTR5
LY 165 163: HTR1A, HTR6
CP 154 526: CRHR1
5S-HETE: OXER1, TRPV1
  A HETE having a (5S)-hydroxy group and (6E)-, (8Z)-, (11Z)- and (14Z)-double bonds. (Chemical Entities of Biological Interest Ontology, CHEBI_28209)
SEW2871: S1PR1
CGP 12177: ADRB1, ADRB2, ADRB3
  A benzimidazole that is benzimidazol-2-one substituted at position 4 by a 3-(tert-butylamino)-2-hydroxypropoxy group. (Chemical Entities of Biological Interest Ontology, CHEBI_73288)
JNJ-479655: P2RX7
MRE 3008F20: ADORA1, ADORA2A, ADORA2B, ADORA3
aflibercept: VEGFA
milrinone: PDE2A, PDE3A, PDE3B, PDE5A
  A member of the class of bipyridines that is 2-pyridone which is substituted at positions 3, 5, and 6 by cyano, pyrid-4-yl, and methyl groups, respectively. It is used (particularly intravenously, as the lactate) for the short-term management of severe heart failure. (Chemical Entities of Biological Interest Ontology, CHEBI_50693)
N-arachidonoylglycine: GPR18, LPAR5
  Biologically active derivative of anandamide (Chemical Entities of Biological Interest Ontology, CHEBI_58961)
compound 3a [PMID:21444206]: GPR119
Met-Ckβ7: CCR3
sCKβ8-1: FPR2
NBI-42902: GNRHR
(-)-baclofen: GABBR1
  A monocarboxylic acid that is butanoic acid substituted by an amino group at position 4 and a 4-chlorophenyl group at position 3. It acts as a central nervous system depressant, GABA agonist and muscle relaxant. (Chemical Entities of Biological Interest Ontology, CHEBI_2972)
loratadine: HRH1
compound 36 [PMID:21273063]: GPR119
guanfacine: ADRA2A, ADRA2B, ADRA2C
compound 23 [PMID:21444206]: GPR119
bosentan: EDNRA, EDNRB
fMet-Ile-Phe-Leu: FPR1
quipazine: HTR2A, HTR2B, HTR2C
sulfasalazine: SLC46A1
  An azobenzene consisting of diphenyldiazene having a carboxy substituent at the 4-position, a hydroxy substituent at the 3-position and a 2-pyridylaminosulphonyl substituent at the 4'-position. (Chemical Entities of Biological Interest Ontology, CHEBI_9334)
TCS-OX2-29: HCRTR2
benzamil: ASIC1, PKD2L1
  A pyrazine that has formula C13H14ClN7O. (Chemical Entities of Biological Interest Ontology, CHEBI_34558)
